Phenotype: decreased duration of mitotic M phase
Species: Schizosaccharomyces pombe
Database: PomBase single-locus phenotype annotations
Description: A cell cycle phenotype in which the duration of M phase of the mitotic cell cycle is shorter than normal.
Identifier: FYPO:0006490
Synonyms: decreased duration of M phase during mitotic cell cycle; decreased mitotic M phase duration; decreased mitotic M phase duration during vegetative growth; reduced duration of mitotic M phase
Parent terms: is a abnormal mitotic M phase progression; is a decreased duration of mitotic cell cycle phase

Genes whose perturbation gives this phenotype (1):
- hhp2 (serine/threonine protein kinase (CK1 family) Hhp2): hhp2-7A (amino_acid_mutation, Not assayed or wild type, microscopy) PMID:41354344
